regulatory ncRNA-mediated heterochromatin formation
Nakaseomyces glabratus CBS 138, Gene Ontology annotations

A heterochromatin formation-based gene silencing process mediated by a regulatory non-coding RNA molecule that occur before the beginning of trancription.

Identifier: GO:0031048
Synonyms: ncRNA-mediated heterochromatin formation; RNA interference-like chromatin silencing; RNA-dependent heterochromatin formation; RNA-mediated chromatin silencing; RNA-mediated transcriptional silencing; RNAi-directed chromatin silencing
Parent terms: is a regulatory ncRNA-mediated gene silencing; is a heterochromatin formation
Aspect: biological process
Evidence codes: IEA electronic annotation

Genes annotated directly: acts upstream of or within, IEA (5):
- CAGL0J08030g
- HSC82 (Hsp90 family chaperone HSC82)
- RPB2 (DNA-directed RNA polymerase II subunit RPB2)
- SGF73 (deubiquitination module subunit SGF73)
- YDJ1 (type I HSP40 co-chaperone YDJ1)
